Organism: Homo sapiens
Source: Enrichr library DisGeNET
Set type: genes associated with a disease
Resource: https://www.disgenet.org

Genes (57):
- ACE (angiotensin I converting enzyme)
- ADAMTSL2 (ADAMTS like 2)
- APOE (apolipoprotein E)
- ARSB (arylsulfatase B)
- BGLAP (bone gamma-carboxyglutamate protein)
- BMP2 (bone morphogenetic protein 2)
- BRAF (B-Raf proto-oncogene, serine/threonine kinase)
- C6 (complement C6)
- CALR (calreticulin)
- CASP3 (caspase 3)
- CCL2 (C-C motif chemokine ligand 2)
- CNMD (chondromodulin)
- COL18A1 (collagen type XVIII alpha 1 chain)
- COL1A1 (collagen type I alpha 1 chain)
- COL1A2 (collagen type I alpha 2 chain)
- CXCL16 (C-X-C motif chemokine ligand 16)
- DYNC2LI1 (dynein cytoplasmic 2 light intermediate chain 1)
- EVC (EvC ciliary complex subunit 1)
- EVC2 (EvC ciliary complex subunit 2)
- FCGR1A (Fc gamma receptor Ia)
- FDPS (farnesyl diphosphate synthase)
- FLNA (filamin A)
- GALNS (galactosamine (N-acetyl)-6-sulfatase)
- GLB1 (galactosidase beta 1)
- GLI1 (GLI family zinc finger 1)
- GUSB (glucuronidase beta)
- HTR1B (5-hydroxytryptamine receptor 1B)
- HTR2B (5-hydroxytryptamine receptor 2B)
- IDS (iduronate 2-sulfatase)
- IDUA (alpha-L-iduronidase)
- IL18 (interleukin 18)
- IL1B (interleukin 1 beta)
- ITGB2 (integrin subunit beta 2)
- JAK2 (Janus kinase 2)
- KCNK1 (potassium two pore domain channel subfamily K member 1)
- KRAS (KRas proto-oncogene, GTPase)
- LCN2 (lipocalin 2)
- LETM1 (leucine zipper and EF-hand containing transmembrane protein 1)
- LSP1 (lymphocyte specific protein 1)
- LY86 (lymphocyte antigen 86)
- MAP2K1 (mitogen-activated protein kinase kinase 1)
- MAP2K2 (mitogen-activated protein kinase kinase 2)
- MYOM2 (myomesin 2)
- NELFA (negative elongation factor complex member A)
- NOS3 (nitric oxide synthase 3)
- NOTCH1 (notch receptor 1)
- NSD2 (nuclear receptor binding SET domain protein 2)
- PCDHA9 (protocadherin alpha 9)
- PTPN6 (protein tyrosine phosphatase non-receptor type 6)
- PYCARD (PYD and CARD domain containing)
- RIPK3 (receptor interacting serine/threonine kinase 3)
- SLC6A4 (solute carrier family 6 member 4)
- SPN (sialophorin)
- SPP1 (secreted phosphoprotein 1)
- TGFB1 (transforming growth factor beta 1)
- TIMP1 (TIMP metallopeptidase inhibitor 1)
- TNF (tumor necrosis factor)

Gene set: Heart valve disease
